Organism: Aspergillus nidulans FGSC A4
Source: Gene Ontology annotations
Aspect: biological process
Evidence codes: IDA direct assay; IEA electronic annotation

Genes annotated directly (4):
- ANIA_08491: involved in, IEA
- ANIA_10200: acts upstream of or within, IDA PMID:25855814; IDA PMID:26117542
- nap1 (histone chaperone NAP1): involved in, IEA
- pno1: involved in, IEA

Further genes annotated to more specific terms (29):
- rpL3 (ribosomal 60S subunit protein L3)
- ANIA_04560
- ANIA_10940 (uncharacterized protein)
- ANIA_02147 (protein rrp5)
- spb4 (putative ATP-dependent RNA helicase spb4)
- ANIA_06310 (AAA family ATPase midasin)
- drs1 (putative ATP-dependent RNA helicase DRS1)
- ANIA_05865 (putative GTPase NOG1)
- mrd1
- ANIA_10943
- ANIA_10055
- ANIA_05960 (40S ribosomal protein uS11)
- rrg9
- ANIA_01013 (ribosomal 60S subunit protein L5)
- ANIA_10058 (WD40 repeat domain-containing protein)
- ANIA_02734 (60S ribosomal protein uL10)
- ANIA_06902
- esf2
- ANIA_08183 (snoRNA-binding rRNA-processing protein PWP2)
- ANIA_06067 (translation initiation factor eIF5)
- rps0 (40S ribosomal protein uS2)
- ANIA_08073 (rRNA (cytosine-C5-)-methyltransferase NOP2)
- ANIA_00757 (tRNA (cytosine-C5-)-methyltransferase)
- ANIA_04073 (ribosomal 40S subunit protein S12)
- ANIA_05443 (guanine nucleotide exchange factor SDO1)
- ANIA_02263
- tif6
- ANIA_06632 (40S ribosomal protein eS28)
- ANIA_04708 (putative GTPase MTG1)

GO term: ribosome assembly
The aggregation, arrangement and bonding together of the mature ribosome and of its subunits.
Identifier: GO:0042255
Parent terms: is a membraneless organelle assembly; part of ribosome biogenesis
Child terms with annotated genes: ribosomal large subunit assembly (20); ribosomal small subunit assembly (7); cytosolic ribosome assembly (6); mitochondrial ribosome assembly (3)
